Structure: tongue
Species: Danio rerio
Database: Alliance of Genome Resources curated wild-type expression
Description: A multi-tissue mediosagittal cylinder-shaped structure, clearly isolated from the jaw and adhered by differentiated plicae to the lateral walls.  It is composed of a muscle surrounded by a squamous epithelium.
Identifier: ZFA:0005333
Parent terms: is a anatomical entity; is a multi-tissue structure; part of mouth
Aspect: zebrafish anatomy

Genes expressed here (2):
- krt15 (keratin 15): (Adult, RNA in situ) PMID:19932050
- krt5 (keratin 5): (Adult, RNA in situ) PMID:19932050
